GO term: cytoplasmic cyclin-dependent protein kinase holoenzyme complex
Species: Mus musculus
Database: Gene Ontology annotations
Description: Cyclin-dependent protein kinase (CDK) complex found in the cytoplasm.
Identifier: GO:0000308
Parent terms: is a cyclin-dependent protein kinase holoenzyme complex; part of cytoplasm
Aspect: cellular component
Evidence codes: IBA biological aspect of ancestor; IEA electronic annotation; ISO sequence orthology; ISS sequence or structural similarity

Genes annotated directly (2):
- Ccny (cyclin Y): part of, ISS; IBA; IEA; ISO
- Cdk14 (cyclin dependent kinase 14): part of, ISS; IEA; ISO
